Gene set: VLL muscle(WBbt:0008255)
Species: Caenorhabditis elegans
Database: WormEnrichr library Anatomic Associations WormBase 2018
Set type: genes associated with an anatomical structure

Genes (10):
- egl-18 (Putative transcription factor egl-18)
- elt-6 (Transcription factor elt-6)
- fkh-2 (Forkhead box protein fkh-2)
- fozi-1 (Formin-homology and zinc finger domains protein 1)
- hlh-1 (Myoblast determination protein 1 homolog)
- hlh-8 (Twist-related protein)
- lin-12 (lin-12/Notch intracellular domain)
- pes-1 (Forkhead box protein pes-1)
- pha-1 (F-box domain-containing protein;FTH domain-containing protein)
- sem-2 (Transcription factor sem-2)
